Set: pck2
Species: Homo sapiens
Database: Harmonizome dataset GeneRIF Biological Term Annotations
Description: phosphoenolpyruvate carboxykinase 2 (mitochondrial). This gene encodes a mitochondrial enzyme that catalyzes the conversion of oxaloacetate to phosphoenolpyruvate in the presence of guanosine triphosphate (GTP). A cytosolic form of this protein is encoded by a different gene and is the key enzyme of gluconeogenesis in the liver. Alternatively spliced transcript variants have been described. [provided by RefSeq, Apr 2014] (NCBI Entrez Gene Database, 5106)
Set type: biological term
Association: gene-biological term associations from literature-supported statements describing functions of genes
Measurement: association by literature curation

Genes (4):
IRS1, MTOR, PCK2, RPS6KB1
